ZNF16 (zinc finger protein 16)
Homo sapiens, ChEA3 tissue library, adipose

Content: genes co-expressed with the factor in samples of this tissue

Co-expressed genes (300):
SLC25A21 AC013474.4 ZIK1 VWA5B1 MAP1LC3B2 RNASE10 SCML4 ZNF763 AFG2B SRGAP2D GTF2IP7 RP11-408P14.1 TRPM6 MPLKIP C11orf71 EZH2 TRIM68 BAIAP3 INO80B DZIP1L DNAJC14 RP11-77H9.1 FAM131A TBXA2R TMEM185A
COQ10A MTATP8P2 LTC4S RGN RCN1P2 IL23A DRG2 TSLIG3C AFG3L1P ANKS4B RGL3 INSIG2 DGKQ TMEM179B SEC22A BOLA3 CTTNBP2 IQCN GRIA4 SNX7 MALSU1 SLC25A18 FGD3 CIPC ZNF423
MESD SEMA6C ZNG1C SEC22C CCDC162P RNASEH2C MRPL49 ADH1C NT5C3B SRD5A3 BACC1 MTCO2P12 PPARD PPP1R16B BACE2 CC2D1A OSTF1 C3orf62 ZNF469 CAMK2G ZNF383 FZD5 LRRN3 AKIRIN1 ERBB3
OTUB1 DACT3 VWA8 DENND10 MMP25 LLPH UBE3B CEP192 ZNF761 ADAP2 DTWD1 SGPL1 KIAA0319L MRPS7 FAM3A ARHGEF10L VSIG4 ZER1 COG3 CFAP97 MACC1 GNPTAB RNF103 H2AC25 TMX1
AC006509.7 EMC4 CXCL16 GOLT1B RUFY3 GINM1 LRCH3 PNPLA6 FBXO9 RHOXF2B THOC2 RSPRY1 PDP2 NPC1 ITGAM ZNF219 N4BP1 FXR2 LCMT2 TLCD4 MOB3A RBPJ BCL2L13 RASGRP3 ATP5MC3
RBBP7 C5orf24 RABEP1 PRR5 DDX52 SMC1A FER CORO1A MIGA1 PPIG RTF2 SMC4 CASKIN2 TMEM64 EP400 MAPK9 RAPGEF2 AKT3 UROS PDXDC1 RP11-701H24.9 AGL PLEKHM2 TMEM107 PLEKHA1
RPS3 EMC3 ZFHX3 PISD PSMD1 SLCO2B1 CIC BIN1 SNHG32 SUPT6H DCUN1D1 SH3BP2 PRPF8 ITPK1 RBBP4 ANKRD36C PPP3CB HK1 OLFML2A CCAR1 HTT RABGGTB HNRNPUL2-BSCL2 SEPTIN10 ZMYM2
SREK1 H2BC21 GIMAP4 CTC-280C13.1 MTHFD2P2 RP11-529O20.2 OR11Q1P UBE2G2 RP11-702L6.1 RP11-476J6.1 RP11-359P18.5 MLECP1 RP11-163O19.11 CTD-2564P9.3 RP1-90J4.2 UBL5P3 RP5-1128N12.2 OR4A43P OR5M10 RP11-111A24.1 RP11-10A14.8 RP11-421H10.2 RNF138P2 RP11-573C10.1 RP11-554L12.2
DUX4L31 RP5-998G20.1 IGFL1P2 RP11-440L16.1 RP11-541G7.4 CH17-223I5.10 LRRC34P2 MTCYBP9 EPPIN-WFDC6 DEFB106A C1QL1P1 OR8J2 RP11-656A10.1 KRTAP22-1 RP11-362M19.1 RP11-169E6.3 RP11-545G3.2 ELOCP30 RP11-586K12.5 AC073465.2 CDRT15P5 RP1-298M8.1 RP11-339A11.3 RP1-53C18.3 MAGEA9
RP11-420H19.2 RP11-143E21.1 LL22NC03-30E12.11 RP11-552J9.14 IGLVVI-25-1 PRSS3P4 RP1-209B9.2 AC171558.1 RP11-351N4.4 RP11-666A1.7 IGLVIV-53 RP11-529A4.15 RP1-202I21.3 RP11-365P13.6 RP5-905H7.4 KRTAP21-3 RP11-561G1.3 RP11-471M2.4 GS1-69O6.1 RP11-726G23.11 AC137527.2 RPS28P8 RP11-463J7.1 RP11-539E17.3 RP11-1J4.1
ARL2BPP5 AC027124.3 RP11-566H16.1 AC007136.1 RP11-24P24.1 RP11-450H5.4 RP11-289I10.3 RP11-309H21.4 RP13-146A14.1 RP11-419N10.6 RP11-812E19.13 C2orf69P4 FAM197Y1P OR1M4P RP11-82O2.2 AC053503.2 RP11-161P17.2 RP4-608O15.4 DEFA9P IGKV2-23 RP11-293G6__B.8 RP3-377O6.2 RP11-484M3.5 OOSP1P1 CTC-461H2.3
NENFP3 RP13-577H12.3 RP11-45H22.2 DNM1P48 AC087499.8 PRELID3BP2 ROBO2P1 YRDCP3 RP11-75A5.1 TRAPPC2P9 CTC-360J11.5 RP11-296L20.1 AARS1P1 ABC8-43014700C16.1 AC005042.1 AC006335.10 AC006499.9 AC007322.3 AC007322.5 AC007742.3 AC008622.1 AC009121.1 LINC03052 AC010086.5 AC010141.8
